Transcription factor: MAFG (MAF bZIP transcription factor G)
Species: Homo sapiens
Database: ChEA3 tissue library, other lower GI
Content: genes co-expressed with the factor in samples of this tissue

Co-expressed genes (300):
EPAS1 TNS1 SH2B2 TRIM8 RHOB LASP1 CDKN1A LAMP1 TFE3 RAB7A LRP1 CACNA1H TOR4A RAPGEF1 VASP NDST1 AFAP1 CAVIN1 ACTN1 ALKBH5 LDLR QSOX1 MEF2D ABL1 ADAM19
PIEZO1 CSRP1 SESN2 PFN1 ECE1 FTL HS3ST3A1 SQSTM1 ARHGAP23 MYH9 VEGFA LRP10 MAPKAPK2 BCL9L TP53I11 SLC1A5 SLC9A1 TTYH3 CTIF FILIP1L COTL1 DUSP3 PCNX3 AGPAT3 GNA12
PLEC BCL7B DAG1 MFAP4 MMP14 MAN2B1 ZFAND3 WBP1L STK40 HCFC1 CSF1 TNFRSF10B WDR1 EXT1 KCTD10 MTSS2 MEIS3P2 MSRB3 SIRPA JDP2 NCOR2 MICAL2 CTSD ZC3H7B MGAT5
FAM219A SZRD1 FHL2 ZNF777 TPP1 PIP5K1C HCN2 TSNARE1 GNB1 MEGF8 LOXL2 PPP1R18 NTSR1 DVL3 ARHGEF2 PIGS KCTD5 DKK3 PXDN TAGLN NIBAN1 TGFBI NBL1 FAM131C VOPP1
KDM6B CITED2 RIPPLY1 CLIP2 SKI GREM1 TLN1 GRK5 TRAM2 COL4A2 MPZL1 RTN4 VCL GJD3 MMP2 SNX33 NOMO1 TIMP2 HSPG2 RAI1 TBX1 INSIG1 RHOA TGFB1 TRAF3
ATP8B2 ADGRE5 PALM2AKAP2 DAB2IP COLGALT1 ACLY WWC3 TEX261 FBLN5 FGFR1 SURF4 PTTG1IP RAB35 EEIG1 CMIP PLAU ELF4 MIDEAS SHC1 GRB2 RAC2 PRAG1 JADE2 ATF4 TBC1D20
RAVER1 ZER1 NECAB2 GUCA1A AC000078.5 UBE2Q1 HMGA1 CLPTM1 STAU1 PLEKHO2 MAP7D1 PXDC1 PLBD2 RP11-162P23.2 KLHL29 KHSRP PTPRN DAZAP2 ERGIC1 GALNT2 CACNA1C NRROS RUSC2 SH3PXD2A SBF1
ADM2 SLC12A4 NIPAL4 SLC35B2 MLLT1 CYTH3 UBAP1 TGOLN2 ANKRD52 ITPRIP CORO1C ISCU MARS1 PTGFRN PDE4B CEP170B UBE2R2 HSD17B1P1 AGPAT1 SELENON YARS1 CIC REEP2 RP11-989E6.13 LRRC32
PHF1 RAB32 DOCK6 RP11-730A19.9 SF3A1 LATS2 MTX1LP KLHL38 GRB10 ACTG1 TP53INP2 ARF3 NACC2 MFN2 PRKCA ZBTB4 PLXNB3 CRTC3 SEC16A HDGF DIP2C CYP2F2P PLXNA1 SH2B3 FYCO1
ENO2 SSTR1 SDF4 CYP26B1 ARHGEF18 SPRED2 HTR1B HDAC4 GPRC5A BRPF3 TRIB3 MICALL1 NCS1 THBS2 ST6GALNAC4P1 PRDM12 IL4R FLNC RNF112 CALD1 ATOSB CUX1 ARHGAP24 COL6A1 PBXIP1
SUPT6H POFUT2 RCAN1 STOM CBX7 SRF CH17-431G21.1 GATAD2A PRNP STAT5A PTGES3L-AARSD1 MCAM VAT1L TNRC18 ULK1 RIN3 SST ULBP2 MARCHF4 METRNL SLC41A1 NPAS4 ABHD4 ITGA5 ADD1
CYFIP2 SH3BP4 SEMA7A RP11-45M22.4 ABR CSNK1G2 COL5A1 FADS2 MRC2 TRAPPC14 TLR9 AXL ZNF469 OR2S1P CACNG7 KMT2D ZMIZ1 TMEM127 TEAD3 GPR17 GARS1 KLF7 VAX2 ARCN1 MAP1LC3B
